Organism: Rattus norvegicus
Source: Gene Ontology annotations
Aspect: biological process
Evidence codes: ISO sequence orthology

Genes annotated directly (2):
- Cav1 (caveolin 1): acts upstream of or within, ISO
- Nos3 (nitric oxide synthase 3): acts upstream of or within, ISO

Further genes annotated to more specific terms (5):
Adra1a, Adra1b, Adrb1, Adrb2, Grk2

GO term: regulation of the force of heart contraction by chemical signal
The regulation of the force of heart muscle contraction mediated by chemical signaling, hormonal, autocrine or paracrine.
Identifier: GO:0003057
Synonyms: chemical cardiac inotropy
Parent terms: is a regulation of the force of heart contraction
Child terms with annotated genes: positive regulation of the force of heart contraction by chemical signal (4); negative regulation of the force of heart contraction by chemical signal (1)
